mitotic septin complex
Nakaseomyces glabratus CBS 138, Gene Ontology annotations

A heterooligomeric septin complex that acts during mitotic cell division.

Identifier: GO:0032151
Parent terms: is a septin complex
Aspect: cellular component
Evidence codes: IEA electronic annotation

Genes annotated directly: part of, IEA (4):
- CAGL0I01188g
- CAGL0E03564g
- CAGL0F00275g
- CAGL0G06754g
